GO term: regulation of systemic arterial blood pressure by endothelin
Species: Danio rerio
Database: Gene Ontology annotations
Description: The process in which endothelin modulates the force with which blood passes through the circulatory system. Endothelin is a hormone that is released by the endothelium, and it is a vasoconstrictor.
Identifier: GO:0003100
Parent terms: is a regulation of systemic arterial blood pressure by hormone
Aspect: biological process
Evidence codes: IBA biological aspect of ancestor

Genes annotated directly (2):
- edn2 (endothelin 2): involved in, IBA
- si:ch211-202p1.5 (si:ch211-202p1.5): involved in, IBA
